# agmatine biosynthetic process

Organism: Homo sapiens
Source: Harmonizome dataset GO Biological Process Annotations 2023
Set type: biological process
Association: gene-biological process associations from curated gene annotations
Measurement: association by literature curation

The chemical reactions and pathways resulting in the formation of agmatine ((4-aminobutyl)guanidine, NH2-CH2-CH2-CH2-CH2-NH-C(-NH2)(=NH)). Agmatine is the decarboxylation product of the amino acid arginine and is an intermediate in polyamine biosynthesis. It is synthesized in the brain, stored in synaptic vesicles, accumulated by uptake, released by membrane depolarization, and inactivated by agmatinase. (Gene Ontology, GO_0097055)

Genes (2):
AZIN2, AGMAT

Link: http://amigo.geneontology.org/amigo/term/GO_0097055
